Transcription factor: CENPT (centromere protein T)
Species: Homo sapiens
Database: ChEA3 tissue library, cervix
Content: genes co-expressed with the factor in samples of this tissue

Co-expressed genes (300):
CNTROB, USP20, LEMD2, SLC12A4, ZFYVE27, SPPL2B, ATP13A1, TJAP1, GHDC, SMG5, PCED1A, MLLT6, ACADVL, HSF4, SCAP, DNM2, POLG, MADD, SH3GLB2, MAPK8IP3, USP19, CDAN1, SKIC2, ENGASE, KAT2A,
TPCN1, CLUH, TYK2, CLK2, CDK10, PPIL2, FAM193B, ILF3, STARD3, ARFGAP1, CNNM3, FHIP2B, MAU2, ZNF335, NOD1, SLC38A10, USP21, TSEN54, APBB3, ACAD9, MOGS, WDR6, NISCH, DHX30, ADCY3,
HDAC7, MAP3K10, PHF8, TAFAZZIN, WASH7P, INPPL1, PLXNB1, DPP7, OSBPL7, NBEAL2, ANAPC2, IFT140, AGAP3, SETD1B, HCN3, SIN3B, TMEM259, TAOK2, POLR3E, ESRP2, LENG8, SYVN1, NPHP4, ASXL1, SGSM3,
MZF1, DAZAP1, CUL7, ULK3, ULK1, DHX37, CLSTN3, PPT2, NOP2, FBXO46, GDPD5, GIGYF1, MYBBP1A, ZNF692, NADSYN1, PRICKLE3, CLCN7, FBF1, TRMU, SREBF1, PGGHG, PPRC1, THEM6, SCARB1, PPP2R3B,
RGL2, TMEM132A, CPSF1, TRMT1, RP4-583P15.15, FHOD1, KCNK5, HGS, FHIP1B, INO80E, TOP3B, MOV10, REPIN1, MRM1, EPS8L2, HIP1R, RNF44, RGL3, KIF22, MTG1, SEMA3B, DOT1L, VAC14, WASH3P, DENND4B,
ITPR3, SLC2A8, CLASRP, ABCA2, AP2A2, PARP3, AKAP17A, QRICH1, PTPN23, RAI1, NAGLU, ZNF592, ARHGAP45, ZNF76, SETD1A, QSOX2, RXRB, ZC3H3, NFRKB, KMT2B, CAMKK1, NPEPL1, ANO8, AGER, MYO18A,
LIME1, MAN2C1, UBE2O, CAD, CDK16, PILRB, INPP5E, TNK2, NCLN, CFAP119, RALGDS, HMGXB3, SLC16A13, EDC4, GTPBP1, THOP1, GTPBP3, ACBD4, DCAF8, MCM5, ATXN7L2, LGALS3BP, SLC29A2, CDH24, SLC8B1,
ARHGEF4, CC2D1A, DGKZ, PHF12, CABIN1, GORASP1, SUN1, SDHAP2, TSPAN4, TRIM65, FANCA, AKAP1, OSBPL5, RPAP1, VAMP1, TMEM214, LLGL2, ARRDC2, TAF1C, ARHGAP39, ENTR1, MIGA2, CC2D1B, RNF123, PLOD3,
ANKRD13B, MAN1B1, MINK1, SNAPC4, SIRT7, NUP85, MAN2A2, COL4A5, SLC6A9, RECQL5, SGSM2, TMEM94, ZFYVE19, DRC4, AC093838.4, DHX34, SCRN2, PNPLA7, MAPK7, ADCY6, TYSND1, SEC16A, PSEN2, WASH6P, DRG2,
NLRX1, ZNF512B, DVL3, BAG6, ADAMTS13, PPP1R3F, AKAP8L, ZNF276, NXF1, UNC119, PKN3, PITPNM2, UCKL1, E2F1, FOXP3, PELP1, GCN1, IDUA, ABCF3, CSNK1G2, WRNIP1, ADAM15, DVL2, CELSR2, DXO,
TRMT2A, GDI1, PIP4P1, NUP210, UNK, FAM53B, NDOR1, EGFL7, QTRT1, ESPL1, ANKRD23, TENT4A, PPP1R26, DDX39B, PTPRS, ALG3, FAM229A, ACIN1, SPOUT1, KIFC2, MED24, WHRN, SLC41A3, RHBDF1, ZMIZ2,
EEIG1, FIBCD1, PLXND1, SLC16A8, ACCS, TUBGCP6, PAQR6, ARHGEF17, UBA1, ACAP3, SUGP1, CPSF7, TNPO2, GRN, KRI1, PODXL2, CYP2D7, YJEFN3, SMPD4, ERCC3, NPDC1, SARS2, CTSA, ABCB8, POFUT2
